# SNAPC2 (small nuclear RNA activating complex polypeptide 2)

Organism: Homo sapiens
Source: TFLink, small- and large-scale evidence

Targets (4):
- CLASP1 (cytoplasmic linker associated protein 1)
- ERCC1 (ERCC excision repair 1, endonuclease non-catalytic subunit)
- MAF1 (MAF1 negative regulator of RNA polymerase III)
- POLDIP3 (DNA polymerase delta interacting protein 3)
